Organism: Homo sapiens
Source: Gene Ontology annotations
Aspect: biological process
Evidence codes: IBA biological aspect of ancestor; IEA electronic annotation

Genes annotated directly (2):
- GDA: involved in, IEA; IBA
- XDH (xanthine dehydrogenase): involved in, IEA

GO term: guanine catabolic process
The chemical reactions and pathways resulting in the breakdown of guanine, 2-amino-6-hydroxypurine, a purine that is one of the five main bases found in nucleic acids and a component of a number of phosphorylated guanosine derivatives whose metabolic or regulatory functions are important.
Identifier: GO:0006147
Synonyms: guanine breakdown; guanine catabolism; guanine degradation
Parent terms: is a purine nucleobase catabolic process; is a guanine metabolic process
